Gene list: adcy8
Species: Homo sapiens
Database: Harmonizome dataset GeneRIF Biological Term Annotations
Description: adenylate cyclase 8 (brain). Adenylate cyclase is a membrane bound enzyme that catalyses the formation of cyclic AMP from ATP. The enzymatic activity is under the control of several hormones, and different polypeptides participate in the transduction of the signal from the receptor to the catalytic moiety. Stimulatory or inhibitory receptors (Rs and Ri) interact with G proteins (Gs and Gi) that exhibit GTPase activity and they modulate the activity of the catalytic subunit of the adenylyl cyclase [provided by RefSeq, Jul 2008] (NCBI Entrez Gene Database, 114)
Set type: biological term
Association: gene-biological term associations from literature-supported statements describing functions of genes
Measurement: association by literature curation

Genes (2):
- ADCY8 (adenylate cyclase 8)
- GLP1R (glucagon like peptide 1 receptor)
